# racemase and epimerase activity, acting on carbohydrates and derivatives

Organism: Candida tropicalis MYA-3404
Source: Gene Ontology annotations
Aspect: molecular function
Evidence codes: IEA electronic annotation

Catalysis of a reaction that alters the configuration of one or more chiral centers in a carbohydrate molecule.

Genes annotated directly (1):
- CTRG_04945 (ribulose-phosphate 3-epimerase): enables, IEA

Further genes annotated to more specific terms (1):
GAL10

Identifier: GO:0016857
Parent terms: is a racemase and epimerase activity
Child terms with annotated genes: UDP-glucose 4-epimerase activity (1); D-ribulose-phosphate 3-epimerase activity (1)
